Brain expression cluster 35: Non-specific - DNA binding
Homo sapiens, Human Protein Atlas

Genes (251):
ABHD14A-ACY1, ABLIM1, ACKR1, ADAM22, ADAMTS16, AKAIN1, ALS2, ARHGEF33, ARMC7, ARMC8, ARVCF, ATF1, AVPR2, B3GNT3, BANK1, BARHL2, BDKRB1, BTG1, C19orf81, C20orf204, C5orf46, CA4, CA8, CA9, CAPZA2,
CARS2, CASP12, CBLN1, CBLN3, CCDC175, CCNJL, CCNP, CDC42BPG, CDH15, CDK15, CDK8, CDON, CENPP, CEP76, CERKL, CLCN1, CLCNKB, CLMP, CLVS2, CNPY1, CNTN6, COL13A1, COL19A1, COMP, CPLX4,
CRTAM, CYP2R1, DACT1, DCUN1D5, DENND4A, DKK4, DNAJB5, DPF3, DUOX1, EFCAB9, EML5, ENSG00000258465, ENSG00000289690, ENSG00000289700, EOMES, ESPN, ESPNL, ETV2, EXPH5, FAT2, FBXO31, FGF3, FGF5, FIMP1, FRY,
FSTL5, FZD7, GABRA6, GCSAML, GEMIN4, GFOD2, GFRA3, GLCE, GOLGA8B, GREP1, GRK4, GRM4, GTF2E2, GTF3C4, H3C4, H4C2, H4C3, H4C8, HAND2, HS3ST1, IL16, IL22RA1, ING3, INHBE, INPP5J,
INSIG2, IRF6, ITGA4, IZUMO1, JMJD1C, KASH5, KCNJ3, KCNK9, KCP, KCTD14, KIT, KRT19, LCN8, LONRF3, LRCH1, MAB21L1, MACO1, MAGIX, MAP1LC3B2, MCM6, MCU, MDGA1, MEGF11, MICU1, MIXL1,
MMP24, MPP4, MREG, MRGPRF, MRLN, MSANTD7, MSRA, MTCL1, MYOG, MYT1, NBPF20, NEUROD1, NFE2L3, NPAS4, NRK, NTF3, OIT3, OR8H2, OR9G1, P3R3URF-PIK3R3, PANK3, PAPOLB, PAX6, PAXIP1, PCDHA8,
PCDHA9, PCLO, PCP2, PDE3B, PDZK1, PGM2, PIK3R3, PKIB, PMIS2, POLB, POLR1D, PPIP5K1, PPM1H, PRR35, PTPRR, RCOR1, RELN, RHBG, RIMS1, RMND5A, RUNX1T1, S100A5, SCNN1B, SCNN1G, SCUBE2,
SEL1L3, SETD6, SHF, SHISA8, SLC17A4, SLC1A6, SLC22A31, SLC5A2, SLC67A2, SMDT1, SMPDL3B, SNAI2, SNRK, SPHKAP, SPRY3, SPTBN5, SRA1, ST7, SYNGR4, SYTL1, TAF5, TENM1, THRSP, TIAM1, TIMP4,
TLCD3A, TLL1, TLX3, TMEM178A, TMEM252, TMEM266, TNFRSF25, TRABD2B, TRAJ52, TRAJ54, TRAJ56, TRAJ58, TRAJ59, TRAJ61, TRIM67, TRIM72, TSKS, TSPAN10, TSPAN18, TSPAN9, UBTD2, ULBP1, UNC13C, UNCX, URAD,
USP44, USP45, VAX2, VHLL, VSIG10L2, VSX1, ZBTB18, ZFPM2, ZIC1, ZIC2, ZIC4, ZIC5, ZNF200, ZNF256, ZNF385C, ZNF433, ZNF519, ZNF547, ZNF564, ZNF57, ZNF600, ZNF77, ZNF778, ZNF821, ZNF823,
ZP2
